PMC10194374-mmc2.xlsx-up NA Vs Control-Unnamed 13
Homo sapiens, Enrichr library Rummagene signatures

Study: PMC10194374
Set type: gene sets mined from supplementary tables of open-access papers
Resource: https://rummagene.com/

Labelled up (519):
ACACA, ACER3, ACLY, ACTG1, ADAM17, ADAMDEC1, ADAP1, ADCY9, ADD1, ADD3, ADGRA2, ADNP2, AFG1L, AGAP3, AGO1, AGO3, AIDA, AIFM2, AKR1B1, ALG13, AMER1, ANGPT1, ANKRD13A, ANKRD7, ANKS6,
ANTKMT, AOPEP, ARFGEF3, ARHGAP35, ARHGAP45, ARL13B, ASAP1, ATG3, ATG4B, ATL1, AXIN2, B3GALNT1, B3GNT4, BABAM2, BECN1, BEND4, BGN, BLOC1S4, BLOC1S5, BMP8A, BMP8B, BMS1, BORCS5, BPI, BRI3BP,
BRSK1, BTBD8, BTG3, CALHM1, CALHM2, CALR, CAMSAP2, CAPN7, CARD11, CATSPER4, CBFA2T2, CBX6, CCDC191, CCDC32, CCSER2, CD276, CDH2, CDK13, CDK19, CDKN2A, CELF6, CENPO, CEP85, CES1, CES1P1,
CFAP298, CFAP418, CFAP97, CGAS, CHAMP1, CHN1, CHN2, CHST15, CLMP, CMKLR1, CMTM4, CMTM7, CMTR2, CNTRL, COL22A1, COPS9, CORO1C, CPQ, CRACR2A, CRCP, CREG1, CSNK2A1, CSNK2A3, CTC1, CTTNBP2,
CUL2, CUL9, CWC27, CYB5R1, CYBC1, CYP1B1, CYP51A1, CZIB, DACH1, DBNDD2, DCAF5, DCAF7, DCLRE1B, DDRGK1, DDT, DDTL, DDX19B, DGCR6, DGCR6L, DGLUCY, DIAPH1, DNAH12, DNAJC2, DNAJC21, DNLZ,
DPH7, DSTYK, DUSP11, DYNLL1, DYNLT3, ECE1, EEF1AKMT1, EFNA5, EHBP1L1, EMC6, ENKUR, ENOX2, EP400, EPHA5, ERBIN, ERCC4, ERCC5, ERGIC3, ERI2, ERLIN2, ERN1, ERO1A, ETV1, ETV5, EXD2,
EXOC3L1, EXOC6B, EXOG, EXT2, FABP9, FAM117B, FAM120C, FAM151B, FAM171A1, FAM184A, FBN1, FEN1, FERMT2, FGL2, FLOT2, FOXJ3, FOXO1, FOXP4, FZD6, GAR1, GGCT, GLB1L3, GLE1, GLI3, GLYR1,
GMPR2, GOLM1, GPATCH11, GPATCH2, GPC1, GPR153, GPRIN3, GRK3, GUSB, GXYLT1, GXYLT2, HACD2, HAUS3, HCN2, HINT2, HK1, HMGXB4, HMOX1, HNRNPAB, HS3ST3B1, HS6ST2, HSP90AB1, HSP90AB3P, HYAL2, ICE1,
ICE2, IDUA, IFT22, IFT81, IGF2, IKBIP, IKZF3, IKZF5, IL17F, IL4I1, ILRUN, IP6K2, IPO13, IQGAP1, ITGB2, ITPKA, ITPKC, JADE2, JMJD7-PLA2G4B, KANK1, KAT2B, KAT6B, KDM2A, KDM5B, KLC1,
KLHL13, KLHL36, KLHL41, KMT2C, KRR1, LARGE1, LCA5L, LEF1, LHFPL1, LHX1, LIMK1, LMO2, LPAR5, LRRC8D, LY86, LY9, MAGI3, MAK16, MANBAL, MAP3K20, MAP4K4, MAPK3, MAPKAP1, MARF1, MATN1,
MB21D2, MBOAT1, MBOAT2, MCRIP2, MCU, MED1, METTL16, METTL21A, METTL3, MEX3A, MEX3B, MICOS10, MICOS10-NBL1, MICU1, MICU2, MIEF2, MIGA1, MIGA2, MILR1, MINPP1, MIS18BP1, MMGT1, MMP16, MMS22L, MOB3B,
MOCS1, MORC1, MORF4L2, MPRIP, MRE11, MRM2, MRPL17, MRPL58, MSL3, MSMO1, MTERF2, MTG2, MTOR, MTRES1, MTRFR, MVB12B, MYBL2, MYO19, MZT2A, MZT2B, NAA25, NAA38, NACC2, NAIF1, NAXD,
NBL1, NCEH1, NDUFAF2, NECAB3, NECTIN3, NEMF, NEMP2, NIPAL2, NPHP1, NR3C2, NRN1, NRP1, NRROS, NUF2, OBI1, OCIAD2, ORC5, OVOL3, P3H1, PACC1, PACRGL, PALD1, PATZ1, PAX2, PBRM1,
PCDH19, PCDH9, PCIF1, PCSK5, PDE5A, PDS5B, PGM1, PHAX, PIKFYVE, PIP4K2A, PIP4K2B, PKP4, PLA2G15, PLA2G4B, PLEKHA2, PLS1, PLS3, PLXNA1, POC1B, POFUT2, POLA1, POMK, POR, POU3F3, PPFIBP1,
PPIP5K1, PPIP5K2, PPP1R9B, PPP2CA, PPP4R3B, PREX2, PRKCB, PROM1, PRORP, PRR14L, PSEN2, PSIP1, PSME3IP1, PSMG4, PTBP3, PTDSS2, PTGR2, PTPA, PUM3, PWWP3B, PYCR2, PYM1, QSOX1, QSOX2, RAD51,
RALGAPA1, RAP1GAP2, RAPGEF5, RARS2, RBFA, RBFOX2, RBPJ, RBSN, RFC1, RFX7, RHOG, RIC1, RIDA, RNF220, RPL39L, RREB1, RSPH10B, RSPH10B2, RTCA, RWDD4, SASH3, SAXO2, SC5D, SCRN2, SDCBP,
SDHAF3, SDR16C5, SEC13, SEC31A, SEH1L, SELENOM, SELENON, SELENOO, SEPTIN6, SEPTIN9, SERPINB6, SETD1A, SETX, SGCB, SGO2, SH2D6, SH3GL1, SH3PXD2A, SH3RF1, SHROOM2, SIX5, SLC17A5, SLC24A1, SLC2A1, SLC46A1,
SLC60A2, SLC8A3, SLX9, SMARCA2, SMC4, SMC6, SMG8, SNX33, SPC25, SPECC1L, SPICE1, SPPL2C, SREK1, SRSF4, SRSF5, SRXN1, ST3GAL3, ST8SIA5, STK11, STRADB, STX7, SUGP1, SUGP2, SUPT20H, SUSD6,
SWT1, SYNC, SYNE1, SYNGAP1, SYNM, TADA2A, TAF1B, TAF8, TBCK, TCF4, TDP2, TECR, TET1, TGFBI, TICAM1, TIMM23, TIMM23B, TIMM9, TIPE1, TLN1, TLN2, TMC6, TMEM131, TMEM184C, TMEM229B,
TMX3, TMX4, TNFSF10, TNS1, TOR1A, TRAPPC9, TRMT10A, TRMT11, TRNAU1AP, TSHZ3, TSPAN14, TSPAN18, TSTD2, TUBB4B, UBAC2, UBALD1, UBB, UBN1, UFSP2, UNC93B1, UPF1, UQCC1, USP22, USP9Y, VAMP7,
VEGFA, WDR5B, WDR62, WFDC1, WIPF1, WRNIP1, XPA, XPO4, XPO7, XRCC6, YBX3, ZCCHC24, ZKSCAN7, ZMYM2, ZNF106, ZNF276, ZNF518A, ZNF711, ZNF852
